Prader-Willi Syndrome
Homo sapiens, DisGeNET, all sources

UMLS: C0032897
Class: Disease or Syndrome

Score 0.3 or more (13):
MAGEL2, SNRPN, NDN, MKRN3, SNHG14, NPAP1, PWAR1, SNORD116-1, MKRN3-AS1, SNORD115-1, PWRN1, HERC2, MRAP2

Score 0.1 to 0.3 (16):
- HTR2C (5-hydroxytryptamine receptor 2C)
- ATR (ATR checkpoint kinase)
- KRAS (KRas proto-oncogene, GTPase)
- PTPN11 (protein tyrosine phosphatase non-receptor type 11)
- RAF1 (Raf-1 proto-oncogene, serine/threonine kinase)
- RIT1 (Ras like without CAAX 1)
- SOS1 (SOS Ras/Rac guanine nucleotide exchange factor 1)
- LZTR1 (leucine zipper like post translational regulator 1)
- CPAP (centrosome assembly and centriole elongation protein)
- CEP63 (centrosomal protein 63)
- GABRB3 (gamma-aminobutyric acid type A receptor subunit beta3)
- GH1 (growth hormone 1)
- UBE3A (ubiquitin protein ligase E3A)
- UROD (uroporphyrinogen decarboxylase)
- SNURF (SNRPN upstream open reading frame)
- SNORD116@

Score below 0.1, mostly text-mined (155):
LEP SNORD15A GHRL SNORD35B SNORD14B SNORD14C SNORD14D SNORD14E IGF1 HCRT F2R GHR OCA2 NR1I2 ADIPOQ SLC52A2 DMD FMR1 GHRH GLP1R GNAQ IL6 PCSK1 POMC BEST1
PWAR5 MAGED1 SETDB1 ZNF274 ATP10A SNHG14 STS CRP MARK2 GABRA5 GHSR HSPG2 LEPR NHLH2 TNFRSF11B PIK3CA RASA1 SIM1 SLC6A4 TNFSF11 EHMT2 METAP2 SOST EHMT1 STOML3
ACADS AGRP ALCAM APOC3 AR ARSA ARSD AVP BCR BDNF BGLAP BRAF BTF3P11 CD36 CNR1 DAG1 DAZ1 DIO3 EFNB2 EPHB1 FMO2 GABRG3 GAPDH GCG HDC
NR4A1 HTC2 HTR2B STMN1 MECP2 MEN1 MSMB MST1 MT-CYB HNRNPM NPY NPY2R PDPK1 PGC PIK3CB PIK3CD PIK3CG PML PTPA PRKCA PRL PRNP PYY RBMY1A1 SAG
CCL5 SLC5A2 SMN1 SMN2 STAR STATH THAS TNF TSPY1 TWIST1 TYR VEGFA SCG2 DLK1 PREPL POM121 ABCB6 PROCR CIT RNF13 DKK1 CYFIP1 PADI4 EID1 GREM1
ADIPOR1 RCBTB1 ZNF654 ANGPTL8 NSMCE3 RETN PRDM9 CHPT1 ANKRD36B ADIPOR2 DHX40 DHDDS NIPA2 TMPRSS13 LMLN TUBGCP5 NIPA1 SNORD109A SNORD109B WHAMMP3 GOLGA6A RBMY2DP PWARSN ENHO RBMY1D
GOLGA8EP MIR122 MIR23A ZGLP1 FMR1-IT1
